# tRNA(Ser) (uridine(44)-2'-O-ribose)-methyltransferase activity

Organism: Gallus gallus
Source: Gene Ontology annotations
Aspect: molecular function
Evidence codes: IEA electronic annotation

Catalysis of the reaction: Catalysis of the reaction: S-adenosyl-L-methionine + uridine44 in tRNASer = 2'-O-methyluridine44 in tRNASer + H+ + S-adenosyl-L-homocysteine.

Genes annotated directly (1):
- TRMT44 (tRNA methyltransferase 44 homolog (S. cerevisiae)): enables, IEA

Identifier: GO:0141101
Synonyms: tRNA(Ser) (uracil(44)-2'-O-)-methyltransferase activity; tRNA(Ser) (uridine(44)-2'-O-)-methyltransferase activity
Parent terms: is a tRNA (uridine) methyltransferase activity
